regulation of cardiac neural crest cell migration involved in outflow tract morphogenesis
Mus musculus, Gene Ontology annotations

Any process that modulates the frequency, rate or extent of cardiac neural crest cell migration involved in outflow tract morphogenesis.

Identifier: GO:1905310
Parent terms: is a regulation of cell migration
Regulates: regulates cardiac neural crest cell migration involved in outflow tract morphogenesis
Child terms with annotated genes: positive regulation of cardiac neural crest cell migration involved in outflow tract morphogenesis (3)
Aspect: biological process
Evidence codes: IMP mutant phenotype

Shown not to apply (1):
- Eng (endoglin): involved in, IMP PMID:17628518

Further genes annotated to more specific terms (3):
Bmp4, Bmp7, Sema3c
